Organism: Homo sapiens
Source: singleCellBase
Tissue: Skin

Markers, PMID 32826893 (1):
GFAP

Markers, PMID 32826893 (1):
GFAP

Cell type: Astrocytes, Skin
Papers: A single-cell atlas of the Human substantia nigra reveals cell-specific pathways associated with neurological disorders
